Organism: Homo sapiens
Source: GeneSigDB
Tissue: Breast
Study organism: Human
Platform: affy_U133Plus2
Source paper: PMID 15520196, SuppTable31

Genes (183):
ABCE1, HERC4, EPRS1, POLR1H, TNC, MGST2, FCGRT, ZNF532, SERTAD2, CITED2, JUP, PON2, ALCAM, LGALS3, EVI5, HLA-DQB1, KBTBD11, FIS1, PSMC2, FLNB, STRN3, PTPRM, LIMK1, HPCA, UCHL1,
MYH9, IGFBP3, PLAT, HLA-DRB1, ITGA3, MST1, DLC1, BAZ1B, IFRD1, ADH5, FAM120A, LAD1, LAMA3, CSF1, AC012652.1, VCPKMT, MAP1B, HMGB1, AGER, ANKRD1, POLE4, AOC3, PRKCA, IRS1, ABLIM1,
PUM3, PNP, HINT1, LPCAT4, SGCE, RANBP1, KCNK1, GNG10, MYEF2, IDI1, BCL7B, PTPRG, NT5E, ATP1B1, GAA, HLA-C, KLF4, NAGLU, MYL6, CAPN12, RAB13, PSMD11, CLIP2, CKB, PIP5K1A,
WDR26, SPINT1, RABGGTB, COCH, BABAM2, TMSB4X, ADI1, ICA1, SEM1, GTF2A2, EIF1, ATG2A, FHL2, ST14, TTC39A, SRI, MEST, H2BC5, TSPAN5, PDAP1, IL1RN, SAXO1, KAT5, ISG15, TAGLN2,
LTBR, GSTZ1, PROS1, CXADR, SAT1, TBL2, LDLR, KLHDC2, BDNF, PLAGL1, HDGF, STAT6, ASIC1, CCN3, PIGF, MITF, ATF3, KL, BMI1, COASY, BCHE, PTPRF, IGFBP5, VEGFA, GPI,
ECH1, RUNX1, ITGAE, TSPAN7, MUC1, TULP2, POLR3H, PMP22, ETS2, DUSP5, KRT19, LSM1, BRDT, EFEMP1, TGFA, ANXA1, HSPG2, IL15RA, ISG20, EIF1AY, KYNU, DLX2, DAPK1, GMPR, SLPI,
CDKN2C, GPX3, RPRD1A, PLIN2, SLC6A8, NINJ1, DRG1, MGAT2, EPAS1, AGFG1, PLOD2, FAH, GSTT1, PSMA6, ARHGAP5, IL32, PTP4A1, IFI16, C5orf22, TRAM1, CD46, PMPCB, SORL1, AEBP1, CLDN4,
RND3, AXL, ABCC3, MGST1, MYBL1, ADRB2, ACOX2, AC011357.1

Signature: Breast_Bae04_202genes_BRCA1_up
Table 3 (Supplemental). Genes up-regulated in DU-145 wtBRCA1 (vs Neo) cell clones in a study which investigate the effect of BRCA1 overexpression on the transcriptosome. Gene expression profiles of DU-145 human prostate cancer cell clones stably expressing a wild-type BRCA1 gene (wtBRCA1) with control (Neo) clones with cDNA spotted microarrays were compared.
